endoplasmic reticulum exit site
Drosophila melanogaster, FlyBase phenotype annotations (phenotypic class, or the anatomical structure affected)

Genes whose perturbation gives this phenotype (1):
- Tango1 (Transport and Golgi organization 1): Tango1<2L3443> (somatic clone) PMID:29138315
